GO term: vacuole fusion, non-autophagic
Species: Aspergillus nidulans FGSC A4
Database: Gene Ontology annotations
Description: The fusion of two vacuole membranes to form a single vacuole.
Identifier: GO:0042144
Synonyms: homotypic vacuole fusion; homotypic vacuole fusion (non-autophagic); homotypic vacuole fusion, non-autophagic; vacuole fusion (non-autophagic)
Parent terms: is a vacuole fusion
Aspect: biological process
Evidence codes: IBA biological aspect of ancestor; IEA electronic annotation; IMP mutant phenotype

Genes annotated directly (2):
- avaA: involved in, IBA | acts upstream of or within, IMP PMID:12095681
- ANIA_08488 (palmitoyltransferase YKT6): involved in, IBA; IEA

Genes annotated directly: involved in, IEA (4):
ANIA_00802, ANIA_01334, ANIA_01973, vac8

Genes annotated directly: involved in, IBA (4):
- ANIA_00571 (uncharacterized protein)
- ANIA_05125 (uncharacterized protein)
- ANIA_06337 (uncharacterized protein)
- vp16 (tethering complex subunit VPS16)
